GO0002551 mast cell chemotaxis
Homo sapiens, miEAA, miRWalk GO mature

microRNAs (9):
- hsa-miR-10b-5p
- hsa-miR-146b-5p
- hsa-miR-148b-3p
- hsa-miR-181c-5p
- hsa-miR-186-5p
- hsa-miR-221-3p
- hsa-miR-222-3p
- hsa-miR-30a-5p
- hsa-miR-335-5p
